GO0016776 phosphotransferase activity phosphate group as acceptor
Mus musculus, miEAA, miRWalk GO mature

microRNAs (6):
- mmu-miR-181b-5p
- mmu-miR-223-3p
- mmu-miR-7b-5p
- mmu-miR-9-5p
- mmu-miR-15a-5p
- mmu-miR-30a-5p
